# regulation of gene expression

Organism: Drosophila melanogaster
Source: Gene Ontology annotations
Aspect: biological process
Further genes annotated only to more specific terms: 1781
Evidence codes: IBA biological aspect of ancestor; IDA direct assay; IEA electronic annotation; IMP mutant phenotype; ISM sequence model; ISS sequence or structural similarity

Any process that modulates the frequency, rate or extent of gene expression. Gene expression is the process in which a gene's coding sequence is converted into a mature gene product (protein or RNA).

Genes annotated directly (69):
- aly (always early): involved in, IMP PMID:9389670
- apt (apontic): involved in, IMP PMID:19282966
- asRNA:bsAS (blistered anti-sense lncRNA): involved in, IMP (has input bs) PMID:33370262
- Asx (Additional sex combs): involved in, IMP PMID:9477319
- Awh (Arrowhead): involved in, IMP PMID:20040493; IEA
- B52 (B52): involved in, IMP PMID:25414008
- bel (belle): involved in, IMP PMID:21447549
- brk (brinker): involved in, IMP PMID:19282966
- BRWD3 (BRWD3): involved in, IMP PMID:25666827
- can (cannonball): involved in, IMP PMID:9389670
- CG10803 (uncharacterized protein): involved in, ISS
- Chi (Chip): involved in, IMP PMID:20040493
- Clamp (Chromatin-linked adaptor for MSL proteins): involved in, IMP PMID:23873939
- corto (corto): involved in, IDA PMID:23071455; IEA
- Csl4 (Csl4): involved in, IMP PMID:20185544
- Ctr9 (Ctr9): involved in, IMP PMID:27520958
- D (Dichaete): involved in, IMP PMID:23289785
- Dfd (Deformed): involved in, IMP PMID:19282966
- Dis3 (Dis3): involved in, IMP PMID:20185544
- disco (disconnected): involved in, IMP PMID:19282966
- Doc1 (Dorsocross1): involved in, IMP PMID:19282966
- E(bx) (Enhancer of bithorax): involved in, IMP PMID:19629165
- E2f1 (E2F transcription factor 1): involved in, IMP PMID:29420631
- Eip75B (Ecdysone-induced protein 75B): involved in, IDA PMID:21981918; IEA
- ems (empty spiracles): involved in, IMP PMID:19282966
- en (engrailed): involved in, IMP PMID:19282966
- G9a (G9a): involved in, IMP PMID:21245904
- gcm (glial cells missing): involved in, IMP PMID:19282966
- gt (giant): involved in, IMP PMID:1576969
- Hr51 (Hormone receptor 51): involved in, IDA PMID:28592698
- Ino80 (INO80 complex subunit): involved in, IMP PMID:20545766
- jigr1 (jing interacting gene regulatory 1): involved in, ISM PMID:16648585
- kmg (kumgang): involved in, IMP PMID:28522526
- kn (knot): involved in, IDA PMID:22005665
- lig (lingerer): involved in, IMP PMID:23874212
- Lim1 (LIM homeobox 1): involved in, IMP PMID:20040493
- lncRNA:CR42858 (long non-coding RNA:CR42858): involved in, IMP PMID:27516619
- lola (longitudinals lacking): involved in, IMP PMID:29212035
- mbl (muscleblind): involved in, IMP PMID:23525904
- Mef2 (Myocyte enhancer factor 2): involved in, IMP PMID:18198273
- MESR4 (Misexpression suppressor of ras 4): involved in, IMP PMID:25639854
- mia (meiosis I arrest): involved in, IMP PMID:9389670
- Mtr3 (Mtr3): involved in, IMP PMID:20185544
- nclb (no child left behind): involved in, IMP PMID:21752937
- nht (no hitter): involved in, IMP PMID:15456720
- Oga (O-GlcNAcase): involved in, IMP PMID:26957542
- Pcl (Polycomblike): involved in, IMP (has input GATAe; has input Ptx1; has input cad; has input nub; has input scro) PMID:33177090
- Pits (Protein interacting with Ttk69 and Sin3A): involved in, IMP PMID:27622813
- pros (prospero): involved in, IMP (has input ftz; has input eve; has input en) PMID:1842358
- Rbp1 (RNA-binding protein 1): involved in, IMP PMID:25414008
- Rbp1-like (Rbp1-like): involved in, IMP PMID:25414008
- Rrp4 (Rrp4): involved in, IMP PMID:20185544; IEA
- Rrp40 (Ribosomal RNA processing 40): involved in, IMP PMID:20185544; IEA
- Rrp46 (Rrp46): involved in, IMP PMID:20185544
- Rrp47 (Ribosomal RNA processing 47): involved in, IMP PMID:20185544; IBA
- Rrp6 (Rrp6): involved in, IMP PMID:20185544
- Rsf1 (Repressor splicing factor 1): involved in, IMP PMID:25414008
- sa (spermatocyte arrest): involved in, IMP PMID:9389670
- SC35 (SR family splicing factor SC35): involved in, IMP PMID:25414008
- SF2 (Splicing factor 2): involved in, IMP PMID:25414008
- Sf3b5 (Splicing factor 3b subunit 5): involved in, IMP PMID:27185460
- Ski6 (Ski6): involved in, IMP PMID:20185544
- slp1 (sloppy paired 1): involved in, IMP PMID:19282966
- Srp54 (Splicing regulatory protein 54): involved in, IMP PMID:25414008
- sxc (super sex combs): involved in, IMP PMID:26957542
- Tip60 (Tat interactive protein 60kDa): involved in, IMP PMID:22848598; IEA
- tup (tailup): involved in, IMP PMID:20040493
- wge (winged eye): involved in, IMP (has input FB:FBgn0001199) PMID:27145109
- x16 (x16 splicing factor): involved in, IMP PMID:25414008

Genes annotated directly: involved in, IEA (84):
abs, ac, Adar, ase, BicC, bin3, bsf, CaMKII, CG10077, CG10333, CG11360, CG12129, CG12493, CG14443, CG14655, CG1603, CG17168, CG5013, CG6418, CG7483, CG8289, Chro, cnc, Cul3, Dbp80,
DIP1, dom, Dp, Dp1, Dr, Dus2, eIF4A, Eip78C, Elba1, Elba2, Fmr1, fs(1)h, Gcn5, HDAC4, Hel25E, HnRNP-K, how, HP1b, HP1c, HP1e, HP6, Hr3, Imp, insv, Ire1,
lilli, loqs, mask, mof, msl-3, mTerf5, mub, mxt, Nipped-B, Oxp, pasha, Prp5, ps, Psi, r2d2, rhi, Rm62, ro, Set2, Set8, Sirt7, Son, spoon, sr, stau,
Su(var)205, Su(var)3-3, tbrd-3, Tet, tio, tsh, Upf1, upSET, wisp

Genes annotated directly: involved in, IBA (17):
hh Jarid2 sqd unc-4 CG6066 yps cocoon OdsH kis flip CG5846 Kdm4B Kdm4A TBPH Hmg-2 Tob Utx

Identifier: GO:0010468
Parent terms: is a regulation of macromolecule biosynthetic process
Regulates: regulates gene expression
Child terms with annotated genes: regulation of cytokine production (7); regulation of production of molecular mediator of immune response (80); regulation of DNA-templated transcription (1175); post-transcriptional regulation of gene expression (385); positive regulation of gene expression (224); negative regulation of gene expression (608); regulation of heterochromatin formation (23); circadian regulation of gene expression (8); epigenetic regulation of gene expression (218); regulation of RNA splicing (111); regulation of post-transcriptional gene silencing (16); regulation of gene silencing by regulatory ncRNA (19); regulation of mRNA catabolic process (102); regulation of mitochondrial gene expression (12); maternal-to-zygotic transition of gene expression (7); regulation of protein maturation (11); regulation of rRNA processing (1); regulation of tRNA processing (1)
